# response to L-glutamate

Organism: Sus scrofa
Source: Gene Ontology annotations
Aspect: biological process
Evidence codes: IEA electronic annotation

Any process that results in a change in state or activity of a cell or an organism (in terms of movement, secretion, enzyme production, gene expression, etc.) as a result of an L-glutamate stimulus.

Genes annotated directly (1):
- TMBIM6 (transmembrane BAX inhibitor motif containing 6): involved in, IEA

Identifier: GO:1902065
Parent terms: is a response to amino acid; is a response to nitrogen compound; is a response to oxygen-containing compound
